Set: GOBP_ONCOSTATIN_M_MEDIATED_SIGNALING_PATHWAY
Species: Mus musculus
Database: MSigDB 2026.2.Mm, GO biological process
Description: oncostatin-M-mediated signaling pathway
Exact source: GO:0038165

Members (8):
Ctf1, Il6st, Jak1, Jak2, Lifr, Osm, Osmr, Stat3
